dCMP kinase activity
Bos taurus, Gene Ontology annotations

Catalysis of the reaction: ATP + dCMP = ADP + dCDP.

Identifier: GO:0036431
Synonyms: ATP:dCMP phosphotransferase activity
Parent terms: is a deoxynucleoside phosphate kinase activity, ATP as phosphate donor
Aspect: molecular function
Evidence codes: IEA electronic annotation; ISS sequence or structural similarity

Genes annotated directly (3):
- AK4 (adenylate kinase 4): enables, IEA; ISS
- AK7 (adenylate kinase 7): enables, IEA
- CMPK1 (cytidine/uridine monophosphate kinase 1): enables, IEA
